Organism: Homo sapiens
Source: Harmonizome dataset CM4AI U2OS Cell Map Protein Localization Assemblies
Set type: biological term
Association: protein-biological term associations from integrated AP-MS interactions and IF imaging
Measurement: association by data aggregation

Genes (9):
- EPRS1 (glutamyl-prolyl-tRNA synthetase 1)
- LARS1 (leucyl-tRNA synthetase 1)
- MARS1 (methionyl-tRNA synthetase 1)
- PPP6R2 (protein phosphatase 6 regulatory subunit 2)
- PPP6R3 (protein phosphatase 6 regulatory subunit 3)
- QARS1 (glutaminyl-tRNA synthetase 1)
- SDCBP (syndecan binding protein)
- TARS3 (threonyl-tRNA synthetase 3)
- USP32 (ubiquitin specific peptidase 32)

Gene set: Aminoacyl-tRNA synthetase multienzyme assembly
